# PAX5 (paired box 5) (part 4 of 7)

Organism: Homo sapiens
Source: GTRD 20.06
Method: at least one ChIP-seq meta-cluster of the factor in the promoter, -1000 to +100 bp from the transcription start site

Bound genes, continued:
HDAC8, HDAC9, HDDC2, HDDC3, HDGF, HDGFL2, HDGFL3, HDHD2, HDHD3, HDHD5, HDHD5-AS1, HDIP1, HDLBP, HEATR1, HEATR3, HEATR5A, HEATR5A-DT, HEATR5B, HEATR6, HEBP1, HEBP2, HECA, HECTD1, HECTD2, HECTD3,
HECTD4, HECW2, HECW2-AS1, HEG1, HEIH, HELB, HELLS, HELQ, HELZ, HELZ2, HEMGN, HEMK1, HEMK2, HENMT1, HEPH, HERC1, HERC3, HERC4, HERC5, HERC6, HERPUD1, HERPUD2, HERPUD2-AS1, HES1, HES2,
HES4, HEXA, HEXA-AS1, HEXB, HEXD, HEXIM1, HEXIM2, HEY1, HEY2, HEY2-AS1, HEYL, HFE, HFM1, HGFAC, HGH1, HGS, HGSNAT, HHAT, HHEX, HIBADH, HIBCH, HIC1, HID1, HIF1A, HIF1A-AS3,
HIF1AN, HIGD1A, HIGD2B, HIKESHI, HILPDA, HILPDA-AS1, HINFP, HINT1, HINT2, HINT3, HIP1, HIP1R, HIPK1, HIPK1-AS1, HIPK2, HIPK3, HIRA, HIRIP3, HIST1H3B, HIST1H3C, HIVEP1, HIVEP2, HIVEP3, HJURP, HJV,
HK1, HK2, HK2-DT, HLA-A, HLA-B, HLA-C, HLA-DMA, HLA-DMB, HLA-DPA1, HLA-DQA1, HLA-DQB1, HLA-DRA, HLA-DRB1, HLA-DRB5, HLA-F, HLA-K, HLA-L, HLCS, HLCS-AS1, HLF, HLTF, HM13, HM13-AS1, HMBOX1, HMBS,
HMCES, HMCN2, HMG20A, HMG20B, HMGA1, HMGB1, HMGB1P23, HMGB1P34, HMGB2, HMGB3, HMGB3P22, HMGB3P27, HMGB4, HMGCL, HMGCR, HMGCS1, HMGN1, HMGN1P12, HMGN2, HMGN3, HMGN4, HMGN5, HMGXB3, HMGXB4, HMMR,
HMOX1, HMOX2, HMSD, HMX2, HMX3, HNF1B, HNF4A-AS1, HNF4G, HNRNPA0, HNRNPA1, HNRNPA1P49, HNRNPA2B1, HNRNPA3, HNRNPAB, HNRNPC, HNRNPD, HNRNPDL, HNRNPF, HNRNPH1, HNRNPH2, HNRNPH3, HNRNPK, HNRNPL, HNRNPLL, HNRNPM,
HNRNPR, HNRNPU, HNRNPUL1, HNRNPUL2, HNRNPUL2-BSCL2, HOMER1, HOMER2, HOMEZ, HOOK2, HOOK3, HOPX, HORMAD1, HOTAIRM1, HOXA1, HOXA10-AS, HOXA10-HOXA9, HOXA3, HOXA6, HOXA9, HOXB-AS1, HOXB2, HOXB5, HOXB6, HOXB7, HOXB8,
HOXC10, HOXC4, HOXC5, HP1BP3, HPCA, HPCAL1, HPCAL4, HPDL, HPF1, HPGD, HPRT1, HPS1, HPS3, HPS4, HPS5, HPS6, HPSE, HRAS, HRH1, HRH2, HRK, HROB, HS1BP3, HS2ST1, HS3ST1,
HS3ST3A1, HS3ST3B1, HS6ST1, hsa-mir-423, HSBP1, HSBP1L1, HSCB, HSD11B1-AS1, HSD11B1L, HSD11B2, HSD17B1, HSD17B1-AS1, HSD17B10, HSD17B11, HSD17B12, HSD17B14, HSD17B4, HSD17B6, HSD17B7, HSD17B7P2, HSD17B8, HSD3B7, HSD52, HSDL1, HSDL2,
HSF1, HSF2, HSF2BP, HSF4, HSH2D, HSP90AA1, HSP90AB1, HSP90AB3P, HSP90B1, HSPA13, HSPA14, HSPA1A, HSPA1B, HSPA1L, HSPA2, HSPA2-AS1, HSPA4, HSPA4L, HSPA5, HSPA5-DT, HSPA6, HSPA8, HSPA9, HSPB1, HSPB6,
HSPB9, HSPBAP1, HSPBP1, HSPD1, HSPE1, HSPE1-MOB4, HSPG2, HSPH1, HTATIP2, HTATSF1, HTD2, HTR2B, HTR3D, HTR5A, HTR5BP, HTR6, HTR7, HTR7P1, HTRA2, HTT, HTT-AS, HUS1, HUWE1, HVCN1, HYAL2,
HYAL3, HYCC1, HYCC2, HYI, HYI-AS1, HYKK, HYLS1, HYMAI, HYOU1, HYPK, IAH1, IARS1, IARS2, IBA57, IBA57-DT, IBTK, ICA1L, ICAM1, ICAM2, ICAM3, ICAM4, ICAM4-AS1, ICAM5, ICE1, ICE2,
ICMT, ICMT-DT, ID1, ID2, ID2-AS1, ID3, IDE, IDH1, IDH1-AS1, IDH2, IDH3A, IDH3B, IDH3G, IDI1, IDI2-AS1, IDNK, IDS, IDUA, IER2, IER3, IER3IP1, IER5, IER5L, IFFO1, IFI16,
IFI27L1, IFI30, IFI44, IFI6, IFIH1, IFIT1, IFIT2, IFIT3, IFIT5, IFITM2, IFNA2, IFNAR1, IFNAR2, IFNAR2-IL10RB, IFNG-AS1, IFNGR1, IFNL4P1, IFNLR1, IFRD1, IFRD2, IFT122, IFT140, IFT172, IFT20, IFT22,
IFT25, IFT38, IFT43, IFT46, IFT52, IFT54, IFT56, IFT57, IFT70A, IFT70B, IFT74, IFT74-AS1, IFT80, IFT81, IFT88, IGBP1, IGDCC4, IGF1, IGF1R, IGF2, IGF2-AS, IGF2BP1, IGF2BP3, IGF2R, IGFBP3,
IGFBP4, IGFBP6, IGFBP7, IGFL4, IGFLR1, IGHEP2, IGHM, IGHMBP2, IGHV1-24, IGHV2-70, IGHV3-21, IGHV3-23, IGHV3-37, IGHV3-50, IGHV3-63, IGHV3-66, IGHV3-7, IGHV5-78, IGHV6-1, IGHVIII-26-1, IGKC, IGKJ5, IGKV1-8, IGKV1D-43, IGKV1D-8,
IGKV2-10, IGKV2-18, IGKV2-30, IGKV2D-18, IGKV2D-30, IGKV2D-40, IGKV4-1, IGKV6D-41, IGLJ7, IGLL1, IGLV1-36, IGLV1-40, IGLV1-44, IGLV1-47, IGLV11-55, IGLV3-16, IGLV3-19, IGLV3-22, IGLV3-25, IGLV3-32, IGLV3-6, IGLV4-3, IGLV4-60, IGLV4-69, IGLV5-45,
IGLV6-57, IGLV7-43, IGLV7-46, IGLV8-61, IGLV9-49, IGLVI-68, IGLVI-70, IGLVV-66, IGSF11, IGSF22, IGSF3, IGSF8, IGSF9, IGSF9B, IK, IKBIP, IKBKB, IKBKB-DT, IKBKE, IKBKG, IKZF1, IKZF2, IKZF3, IKZF4, IKZF5,
IL10RA, IL10RB, IL12A, IL12A-AS1, IL12B, IL12RB1, IL12RB2, IL13, IL15, IL15RA, IL16, IL17D, IL17RA, IL17RB, IL17RD, IL18, IL18R1, IL18RAP, IL19, IL1B, IL1R1, IL1R2, IL20RA, IL21, IL21R,
IL23A, IL23R, IL27RA, IL2RA, IL2RB, IL2RG, IL32, IL34, IL3RA, IL4, IL40, IL4I1, IL4R, IL5, IL5RA, IL6R, IL6R-AS1, IL6ST, IL6ST-DT, IL7, IL7R, IL9R, ILDR1, ILF2, ILF3,
ILF3-DT, ILK, ILKAP, ILRUN, ILRUN-AS1, IMMP1L, IMMP1LP3, IMMP2L, IMMT, IMP3, IMP4, IMPA1, IMPA2, IMPACT, IMPDH1, IMPDH2, IMPG1, INAFM1, INAVA, INCA1, INCENP, ING1, ING2, ING2-DT, ING3,
ING4, ING5, INGX, INHBA, INHBC, INIP, INKA1, INKA2, INKA2-AS1, INO80, INO80B, INO80B-WBP1, INO80C, INO80E, INPP1, INPP4A, INPP4B, INPP5A, INPP5B, INPP5D, INPP5E, INPP5F, INPP5K, INPPL1, INSIG1,
INSIG1-DT, INSIG2, INSL6, INSM1, INSM2, INSR, INTS1, INTS10, INTS11, INTS12, INTS13, INTS14, INTS15, INTS2, INTS3, INTS4, INTS5, INTS6, INTS6-AS1, INTS6L, INTS6L-AS1, INTS7, INTS8, INTS9, INTU,
INVS, IP6K1, IP6K2, IPCEF1, IPMK, IPO11, IPO13, IPO4, IPO5, IPO7, IPO8, IPO9, IPO9-AS1, IPPK, IQANK1, IQCB1, IQCC, IQCE, IQCF1, IQCH, IQCH-AS1, IQCK, IQGAP2, IQGAP3, IQSEC1,
IRAG1-AS1, IRAG2, IRAK1BP1, IRAK2, IRAK4, IREB2, IRF1, IRF2, IRF2-DT, IRF2BP1, IRF2BP2, IRF2BPL, IRF3, IRF4, IRF5, IRF5P1, IRF7, IRF8, IRF9, IRGQ, IRS1, IRS2, IRX3, ISCA1, ISCA2,
ISCU, ISG15, ISG20, ISG20L2, ISL2, ISLR2, ISM1, ISM2, ISOC1, ISOC2, IST1, ISY1, ISY1-RAB43, ISYNA1, ITCH, ITFG1, ITFG2, ITFG2-AS1, ITGA1, ITGA10, ITGA11, ITGA2B, ITGA3, ITGA4, ITGA5,
ITGA7, ITGA9, ITGA9-AS1, ITGAD, ITGAE, ITGAEP1, ITGAL, ITGAM, ITGAV, ITGAX, ITGB1, ITGB1-DT, ITGB1BP1, ITGB2, ITGB2-AS1, ITGB3, ITGB3BP, ITGB4, ITGB5, ITGB6, ITGB7, ITGB8, ITGB8-AS1, ITIH3, ITIH4,
ITK, ITM2A, ITM2BP1, ITM2C, ITPK1, ITPKA, ITPKB, ITPKB-IT1, ITPKC, ITPR1, ITPR1-DT, ITPR2, ITPR3, ITPRID1, ITPRID2, ITPRIP, ITPRIPL2, ITSN2, IVD, IVL, IVNS1ABP, IWS1, IZUMO1, IZUMO4, JADE1,
JADE2, JADE3, JAG1, JAGN1, JAK1, JAK2, JAK3, JAKMIP1, JAKMIP1-DT, JAKMIP2, JAKMIP2-AS1, JAM3, JAML, JARID2, JARID2-AS1, JCHAIN, JDP2, JKAMP, JMJD1C, JMJD1C-AS1, JMJD4, JMJD6, JMJD7, JMJD7-PLA2G4B, JMJD8,
JMY, JOSD1, JOSD2, JPH3, JPT1, JPT2, JPX, JRK, JSRP1, JTB, JTB-DT, JUN, JUNB, JUND, JUP, KALRN, KANK1, KANK2, KANK3, KANSL1, KANSL1-AS1, KANSL1L, KANSL2, KANSL3, KARS1,
KASH5, KAT14, KAT2A, KAT2B, KAT5, KAT6A, KAT6B, KAT7, KAT8, KATNA1, KATNAL1, KATNAL2, KATNB1, KATNBL1, KATNIP, KAZALD1, KAZALD1-DT, KAZN, KBTBD11-OT1, KBTBD2, KBTBD3, KBTBD4, KBTBD6, KBTBD6-DT, KBTBD7,
KBTBD8, KC877392.1, KCMF1, KCNA1, KCNA2, KCNA5, KCNA6-AS1, KCNAB2, KCNAB3, KCNB1, KCNB2, KCNC1, KCNC3, KCNC4, KCNC4-DT, KCND2, KCNG1, KCNG3, KCNH1, KCNH2, KCNH3, KCNH4, KCNH7, KCNIP2, KCNIP2-AS1,
KCNIP3, KCNJ1, KCNJ10, KCNJ11, KCNJ12, KCNJ15, KCNJ2, KCNJ2-AS1, KCNJ4, KCNJ5-AS1, KCNK1, KCNK10, KCNK12, KCNK13, KCNK3, KCNK4, KCNK5, KCNK6, KCNK9, KCNMA1, KCNMA1-AS1, KCNMB1, KCNMB2, KCNMB3, KCNMB4,
KCNN1, KCNN2, KCNN3, KCNN4, KCNQ1, KCNQ1OT1, KCNQ2, KCNQ4, KCNQ5, KCNS2, KCNS3, KCTD1, KCTD10, KCTD11, KCTD12, KCTD13, KCTD14, KCTD15, KCTD16, KCTD17, KCTD18, KCTD19, KCTD2, KCTD20, KCTD21,
KCTD21-AS1, KCTD3, KCTD5, KCTD6, KCTD7, KCTD8, KCTD9, KDELR1, KDELR2, KDELR3, KDF1, KDM1A, KDM1B, KDM2A, KDM2B, KDM3A, KDM3B, KDM4A, KDM4B, KDM4C, KDM4D, KDM4E, KDM5A, KDM5B, KDM5C,
KDM5D, KDM6A, KDM6B, KDM7A, KDM7A-DT, KDM8, KDR, KDSR, KEAP1, KF456478.1, KGD4, KHDC1, KHDC1-AS1, KHDC4, KHDRBS1, KHDRBS3, KHK, KHNYN, KHSRP, KIAA0040, KIAA0232, KIAA0319, KIAA0319L, KIAA0513, KIAA0586,
KIAA0753, KIAA0825, KIAA0930, KIAA1143, KIAA1191, KIAA1217, KIAA1328, KIAA1549, KIAA1549L, KIAA1586, KIAA1614, KIAA1671, KIAA1755, KIAA1958, KIAA2013, KICS2, KIDINS220, KIF11, KIF12, KIF13A, KIF13B, KIF14, KIF15, KIF16B, KIF17,
KIF18A, KIF18B, KIF19, KIF1B, KIF1C, KIF20B, KIF21A, KIF21B, KIF22, KIF23, KIF23-AS1, KIF26A, KIF26B, KIF27, KIF2A, KIF2C, KIF3A, KIF3B, KIF3C, KIF5A, KIF5B, KIF5C, KIF9, KIFAP3, KIFBP,
KIFC1, KIFC2, KIFC3, KIN, KIR3DX1, KIRREL3, KIZ, KL, KLC1, KLC2, KLC3, KLC4, KLF10, KLF11, KLF13, KLF16, KLF2, KLF2-DT, KLF3, KLF4, KLF6, KLF7, KLHDC1, KLHDC10, KLHDC2,
KLHDC3, KLHDC4, KLHDC8A, KLHDC8B, KLHDC9, KLHL11, KLHL12, KLHL14, KLHL17, KLHL18, KLHL2, KLHL20, KLHL21, KLHL22, KLHL24, KLHL25, KLHL26, KLHL27, KLHL28, KLHL29, KLHL32, KLHL33, KLHL36, KLHL42, KLHL5,
KLHL6, KLHL7, KLHL8, KLHL9, KLK2, KLK4, KLKP1, KLLN, KLRC1, KLRD1, KLRG1, KLRK1, KLRK1-AS1, KMO, KMT2A, KMT2B, KMT2C, KMT2D, KMT2E, KMT5A, KMT5B, KNCN, KNL1, KNOP1, KNSTRN,
KNTC1, KPNA1, KPNA2, KPNA3, KPNA4, KPNA5, KPNA6, KPNB1, KPNB1-DT, KPTN, KRABD2, KRABD3, KRABD4, KRABD5, KRAS, KRCC1, KREMEN1, KRI1, KRIT1, KRR1, KRT10, KRT10-AS1, KRT7, KRT8, KRT80,
KRT8P28, KRT8P41, KRTAP16-1, KRTAP5-11, KRTAP5-AS1, KRTAP9-3, KRTAP9-8, KRTCAP2, KRTCAP3, KRTDAP, KSR1, KSR2, KTI12, KTN1, KTN1-AS1, KXD1, KYAT1, KYAT3, L2HGDH, L3HYPDH, L3MBTL1, L3MBTL2, L3MBTL3, L3MBTL4, LACC1,
LACTB, LACTB2, LACTB2-AS1, LAD1, LAGE3, LAMA2, LAMA3, LAMA5, LAMB3, LAMC1, LAMC3, LAMP1, LAMP2, LAMP3, LAMP5-AS1, LAMTOR1, LAMTOR2, LAMTOR3, LAMTOR5, LAMTOR5-AS1, LANCL1, LANCL2, LAP3, LAPTM4A, LAPTM4B,
LAPTM5, LARGE-AS1, LARGE1, LARGE1-AS1, LARGE2, LARP1, LARP1B, LARP4, LARP4B, LARP4B-DT, LARP6, LARP7, LARS1, LARS2, LAS1L, LASP1, LAT, LAT2, LATS1, LATS2, LAX1, LBH, LBHD1, LBHD2, LBR,
LBX2, LBX2-AS1, LCA5, LCA5L, LCDR, LCE3A, LCIIAR, LCK, LCLAT1, LCMT1, LCMT1-AS1, LCMT2, LCN15, LCN6, LCN8, LCOR, LCORL, LCP1, LCT-AS1, LCTL, LDAF1, LDAH, LDB1, LDC1P, LDHA,
LDHAL6B, LDHB, LDHBP3, LDLR, LDLRAD4, LDLRAP1, LECT2, LEF1, LEF1-AS1, LEFTY1, LEKR1, LEMD1, LEMD2, LENG1, LENG8, LENG8-AS1, LENG9, LEO1, LEPR, LEPROT, LEPROTL1, LETM1, LETM2, LETMD1, LFNG,
LGALS1, LGALS2, LGALS3BP, LGALS4, LGALS8, LGALS8-AS1, LGALSL, LGI3, LGI4, LGMN, LGR4, LGR6, LHFPL1, LHFPL2, LHFPL5, LHFPL6, LHPP, LHX4, LHX6, LHX9, LIAS, LIAT1, LIFR, LIFR-AS1, LIG1,
LIG3, LIG4, LILRA1, LILRA2, LILRA4, LILRB1, LILRB4, LILRP2, LIMA1, LIMD1, LIMD2, LIME1, LIMK1, LIMK2, LIMS1, LIN28B-AS1, LIN37, LIN52, LIN54, LIN7B, LIN7C, LIN9, LINC-PINT, LINC00158, LINC00163,
LINC00184, LINC00229, LINC00240, LINC00278, LINC00303, LINC00309, LINC00310, LINC00316, LINC00324, LINC00327, LINC00336, LINC00385, LINC00426, LINC00462, LINC00463, LINC00466, LINC00467, LINC00471, LINC00494, LINC00515, LINC00528, LINC00539, LINC00574, LINC00578, LINC00589,
LINC00605, LINC00607, LINC00620, LINC00629, LINC00635, LINC00652, LINC00662, LINC00665, LINC00667, LINC00680, LINC00682, LINC00706, LINC00847, LINC00850, LINC00853, LINC00877, LINC00881, LINC00886, LINC00910, LINC00921, LINC00926, LINC00933, LINC00937, LINC00954, LINC00972,
LINC00973, LINC01003, LINC01011, LINC01018, LINC01053, LINC01087, LINC01089, LINC01091, LINC01102, LINC01115, LINC01116, LINC01117, LINC01126, LINC01128, LINC01132, LINC01134, LINC01140, LINC01144, LINC01145, LINC01152, LINC01159, LINC01215, LINC01227, LINC01250, LINC01258,
LINC01259, LINC01260, LINC01273, LINC01275, LINC01278, LINC01280, LINC01315, LINC01317, LINC01336, LINC01342, LINC01347, LINC01348, LINC01350, LINC01353, LINC01359, LINC01366, LINC01381, LINC01399, LINC01409, LINC01410, LINC01426, LINC01431, LINC01435, LINC01447, LINC01465,
LINC01471, LINC01480, LINC01483, LINC01484, LINC01506, LINC01511, LINC01523, LINC01531, LINC01547, LINC01554, LINC01558, LINC01559, LINC01562, LINC01569, LINC01572, LINC01585, LINC01589, LINC01600, LINC01602, LINC01607, LINC01619, LINC01623, LINC01629, LINC01635, LINC01664,
LINC01671, LINC01679, LINC01686, LINC01703, LINC01766, LINC01770, LINC01775, LINC01778, LINC01779, LINC01781, LINC01812, LINC01816, LINC01827, LINC01844, LINC01852, LINC01864, LINC01875, LINC01944, LINC01962, LINC01963, LINC01970, LINC01972, LINC02014, LINC02026, LINC02028,
LINC02029, LINC02033, LINC02043, LINC02090, LINC02099, LINC02105, LINC02112, LINC02139, LINC02166, LINC02174, LINC02175, LINC02193, LINC02202, LINC02221, LINC02226, LINC02227, LINC02236, LINC02257, LINC02265, LINC02274, LINC02288, LINC02299, LINC02321, LINC02324, LINC02347,
LINC02352, LINC02356, LINC02361, LINC02363, LINC02372, LINC02389, LINC02391, LINC02392, LINC02404, LINC02411, LINC02421, LINC02453, LINC02458, LINC02465, LINC02466, LINC02482, LINC02487, LINC02526, LINC02540, LINC02541, LINC02569, LINC02579, LINC02583, LINC02593, LINC02608,
LINC02609, LINC02610, LINC02611, LINC02613, LINC02614, LINC02615, LINC02623, LINC02642, LINC02683, LINC02709, LINC02716, LINC02722, LINC02723, LINC02724, LINC02739, LINC02762, LINC02777, LINC02846, LINC02851, LINC02863, LINC02870, LINC02880, LINC02898, LINC02901, LINC02909,
LINC02954, LINC02955, LINC02980, LINC02981, LINC02984, LINC02985, LINC02987, LINC03009, LINC03011, LINC03013, LINC03014, LINC03016, LINC03021, LINC03034, LINC03041, LINC03048, LINC03057, LINC03062, LINC03065, LINC03100, LINC03106, LINC03135, LINC03143, LINC03146, LINC03224,
LINC03227, LINGO1, LINGO1-AS2, LINGO4, LINS1, LIPA, LIPC, LIPH, LIPT1, LIPT2, LIPT2-AS1, LITAF, LITATS1, LIX1L, LLGL1, LLGL2, LLPH, LLPH-DT, LMAN1, LMAN1L, LMAN2, LMBR1, LMBRD1, LMBRD2, LMCD1,
LMF1, LMF1-AS1, LMF2, LMLN, LMNA, LMNB1, LMNB1-DT, LMNB2, LMNTD2, LMO3, LMO4, LMTK2, LNC-LBCS, LNCATV, LNCOC1, LNCTAM34A, LNP1, LNPEP, LNPK, LNX1, LNX2, LOC100128052, LOC100128548, LOC100128655, LOC100128770,
LOC100128939, LOC100130357, LOC100130548, LOC100130602, LOC100130612, LOC100287243, LOC100287290, LOC100288637, LOC100289230, LOC100418723, LOC100419318, LOC100420114, LOC100420321, LOC100420532, LOC100420583, LOC100421465, LOC100421468, LOC100421622, LOC100421646, LOC100421985, LOC100422188, LOC100422225, LOC100422399, LOC100422497, LOC100422548,
LOC100422564, LOC100505942, LOC100506235, LOC100506444, LOC100507053, LOC100507250, LOC100652758, LOC100996437, LOC100996660, LOC101926907, LOC101927018, LOC101927253, LOC101927344, LOC101927572, LOC101927609, LOC101927661, LOC101927687, LOC101927702, LOC101927708, LOC101927769, LOC101927793, LOC101927993, LOC101928008, LOC101928053, LOC101928389,
LOC101928628, LOC101928796, LOC101928893, LOC101928924, LOC101928965, LOC101929270, LOC101929372, LOC101929408, LOC101929488, LOC101929536, LOC101929538, LOC101929566, LOC101929609, LOC101929698, LOC101930028, LOC102723324, LOC102723690, LOC102723701, LOC102724023, LOC102724087, LOC102724159, LOC102724511, LOC105274304, LOC105369147, LOC105369167,
LOC105369728, LOC105370061, LOC105370103, LOC105370460, LOC105370532, LOC105370645, LOC105370764, LOC105370777, LOC105370792, LOC105370921, LOC105370941, LOC105370947, LOC105371062, LOC105371079, LOC105371083, LOC105371240, LOC105371279, LOC105371430, LOC105371574, LOC105371734, LOC105371773, LOC105371899, LOC105372165, LOC105372253, LOC105372295,
LOC105372430, LOC105372441, LOC105372480, LOC105372558, LOC105372705, LOC105373175, LOC105373888, LOC105373974, LOC105374796, LOC105374901, LOC105374971, LOC105375344, LOC105375614, LOC105375781, LOC105375903, LOC105375924, LOC105376060, LOC105376314, LOC105376892, LOC105377043, LOC105378209, LOC105378242, LOC105378482, LOC105379340, LOC105379388,
LOC107984377, LOC107984643, LOC107984948, LOC107985020, LOC107985688, LOC107986277, LOC107986837, LOC112268198, LOC115308161, LOC117779438, LOC122455340, LOC122526780, LOC124900193, LOC124900217, LOC124900267, LOC124900275, LOC124900285, LOC124900300, LOC124900330, LOC124900339, LOC124900372, LOC124900375, LOC124900406, LOC124900414, LOC124900425,
LOC124900430, LOC124900452, LOC124900516, LOC124900536, LOC124900552, LOC124900916, LOC124901220, LOC124901355, LOC124901405, LOC124901449, LOC124902062, LOC124902280, LOC124902453, LOC124902477, LOC124902629, LOC124902769, LOC124902815, LOC124902827, LOC124902860, LOC124902923, LOC124903031, LOC124903037, LOC124903372, LOC124903398, LOC124903629,
LOC124903670, LOC124903780, LOC124903852, LOC124903931, LOC124903956, LOC124904048, LOC124904137, LOC124904154, LOC124904363, LOC124904411, LOC124904478, LOC124904522, LOC124904631, LOC124904695, LOC124904701, LOC124904721, LOC124904890, LOC124904917, LOC124904963, LOC124904983, LOC124904986, LOC124905134, LOC124905170, LOC124905349, LOC124906013,
LOC124906195, LOC124906209, LOC124906350, LOC124906712, LOC124906892, LOC124907725, LOC124907760, LOC124907890, LOC124909376, LOC127814295, LOC375196, LOC388282, LOC389602, LOC392787, LOC400622, LOC403312, LOC441239, LOC647132, LOC729532, LOC729732, LOC730668, LOH12CR2, LONP1, LONP2, LONRF1,
LOXL1-AS1, LOXL2-AS1, LOXL3, LOXL4, LPAR1, LPAR2, LPAR5, LPCAT1, LPCAT3, LPCAT4, LPGAT1, LPGAT1-AS1, LPIN1, LPIN2, LPIN3, LPP, LPP-AS2, LPXN, LRAT, LRATD1, LRBA, LRCH1, LRCH3, LRCH4, LRFN2,
LRFN4, LRGUK, LRIF1, LRIG1, LRIG2, LRIG2-DT, LRIG3, LRIG3-DT, LRP1, LRP10, LRP11, LRP12, LRP2BP, LRP3, LRP4, LRP4-AS1, LRP5L, LRP6, LRP8, LRPAP1, LRPPRC, LRR1, LRRC1, LRRC10B, LRRC14,
LRRC14B, LRRC20, LRRC23, LRRC24, LRRC27, LRRC28, LRRC32, LRRC34, LRRC36, LRRC37A11P, LRRC37A3, LRRC37A5P, LRRC37A6P, LRRC37B, LRRC4, LRRC40, LRRC41, LRRC42, LRRC43, LRRC45, LRRC46, LRRC47, LRRC49, LRRC4C, LRRC51,
LRRC56, LRRC57, LRRC58, LRRC59, LRRC61, LRRC63, LRRC7, LRRC71, LRRC74B, LRRC75B, LRRC8A, LRRC8B, LRRC8C, LRRC8C-DT, LRRC8D, LRRC9, LRRD1, LRRFIP1, LRRFIP2, LRRFIP2P1, LRRIQ1, LRRIQ3, LRRK1, LRRK2, LRRN3,
LRRTM3, LRSAM1, LRTM2, LRWD1, LSG1, LSM1, LSM10, LSM11, LSM12, LSM14A, LSM14B, LSM2, LSM3, LSM4, LSM5, LSM6, LSM7, LSM8, LSP1, LSR, LSS, LST1, LTA, LTA4H, LTAP1,
LTB, LTB4R, LTBP1, LTBP2, LTBP3, LTBP4, LTC4S, LTN1, LTO1, LTV1, LUC7L, LUC7L2, LUC7L3, LUCAT1, LURAP1, LUZP1, LXN, LY6E, LY6G5C, LY6K, LY75, LY75-CD302, LY86, LY86-AS1, LY9,
LY96, LYAR, LYL1, LYLDT1, LYN, LYPD1, LYPD3, LYPD5, LYPD6B, LYPLA1, LYPLA2, LYPLAL1, LYPLAL1-DT, LYRM1, LYRM2, LYRM4, LYRM7, LYRM9, LYSET, LYSMD1, LYSMD2, LYSMD3, LYSMD4, LYST, LZIC,
LZTFL1, LZTR1, LZTS2, LZTS3, M6PR, MACC1, MACC1-OT1, MACF1, MACIR, MACO1, MACROD1, MACROD2, MACROH2A1, MAD1L1, MAD2L1, MAD2L1BP, MAD2L2, MADCAM1, MADD, MADD-AS1, MAEA, MAF1, MAFA, MAFB, MAFF,
MAFG, MAFG-AS1, MAFK, MAFTRR, MAGEF1, MAGI1, MAGI2, MAGI3, MAGIX, MAGOH, MAGOH-DT, MAGOHB, MAGT1, MAIP1, MAJIN, MAK, MAK16, MALAT1, MALSU1, MALT1, MALT1-AS1, MAMDC4, MAML1, MAML2, MAML3,
MAN1A1, MAN1A2, MAN1B1, MAN1B1-DT, MAN1C1, MAN2A1, MAN2A2, MAN2B1, MAN2B2, MAN2C1, MANBA, MANBAL, MANCR, MANEA, MANEA-DT, MANEAL, MANF, MANSC1, MAOA, MAP1A, MAP1LC3A, MAP1LC3B, MAP1LC3B2, MAP1S, MAP2,
MAP2K1, MAP2K2, MAP2K3, MAP2K4, MAP2K4P1, MAP2K5, MAP2K5-DT, MAP2K6, MAP2K7, MAP3K1, MAP3K10, MAP3K11, MAP3K12, MAP3K13, MAP3K14, MAP3K15, MAP3K2, MAP3K20, MAP3K3, MAP3K4, MAP3K4-AS1, MAP3K5, MAP3K6, MAP3K7, MAP3K7CL,
MAP3K8, MAP3K9, MAP3K9-DT, MAP4, MAP4K1, MAP4K2, MAP4K3, MAP4K3-DT, MAP4K4, MAP4K5, MAP6D1, MAP7, MAP7-AS1, MAP7D1, MAP7D3, MAP9, MAPDA, MAPK1, MAPK10, MAPK11, MAPK12, MAPK13, MAPK14, MAPK1IP1L, MAPK3,
MAPK4, MAPK6, MAPK6-DT, MAPK7, MAPK8, MAPK8IP2, MAPK8IP3, MAPK8IP3-AS1, MAPK9, MAPK9-DT, MAPKAP1, MAPKAPK2, MAPKAPK3, MAPKAPK5, MAPKAPK5-AS1, MAPKBP1, MAPRE1, MAPRE2, MAPRE3, MAPT, MAPT-IT1, MARCHF10, MARCHF2, MARCHF3, MARCHF4,
MARCHF5, MARCHF6, MARCHF6-DT, MARCHF7, MARCHF8, MARCHF9, MARCKS, MARF1, MARK2, MARK3, MARK4, MARS1, MARVELD1, MARVELD2, MASCRNA, MAST1, MAST2, MAST3, MAST4, MASTL, MAT2A, MAT2B, MATCAP1, MATCAP2, MATN1,
MATN1-AS1, MATN3, MATN4, MATR3, MAU2, MAVS, MAX, MAZ, MB21D2, MBD1, MBD2, MBD3, MBD3L1, MBD4, MBD5, MBD6, MBIP, MBL1P, MBLAC1, MBLAC2, MBNL1, MBNL1-AS1, MBNL3, MBOAT1, MBOAT2,
MBOAT7, MBP, MBTD1, MBTPS1, MBTPS2, MC1R, MC5R, MCAM, MCAT, MCC, MCCC1, MCCC2, MCEE, MCEMP1, MCF2L, MCF2L2, MCF2L2P1, MCFD2, MCL1, MCM10, MCM2, MCM3, MCM3AP, MCM3AP-AS1, MCM4,
MCM5, MCM6, MCM7, MCM8, MCM8-AS1, MCM9, MCMBP, MCMDC2, MCOLN1, MCOLN2, MCOLN3, MCPH1, MCPH1-DT, MCRIP1, MCRIP2, MCRS1, MCTP1, MCTP2, MCTS1, MCTS2, MCU, MCUB, MCUR1, MDC1, MDFIC,
MDGA1, MDH1, MDH1B, MDH2, MDK, MDM2, MDM4, MDN1, MDP1, ME1, ME2, ME3, MEA1, MEAF6, MEAK7, MECP2, MECR, MED1, MED10, MED11, MED12L, MED13, MED13L, MED14, MED15,
MED16, MED17, MED18, MED19, MED20, MED21, MED22, MED23, MED24, MED25, MED26, MED27, MED28, MED28-DT, MED28P3, MED29, MED30, MED31, MED4, MED6, MED7, MED8, MED9, MEF2A, MEF2C,
MEF2C-AS1, MEF2C-AS2, MEF2D, MEFV, MEGF10, MEGF6, MEGF8, MEGF9, MEI1, MEIG1, MEIOC, MEIS1, MEIS2, MELK, MELTF, MELTF-AS1, MEMO1, MEN1, MEOX1, MEPCE, MERTK, MESD, MESP1, MEST, MESTIT1,
MET, METAP1, METAP1D, METAP2, Metazoa_SRP, METRN, METRNL, METTL1, METTL13, METTL15, METTL16, METTL17, METTL18, METTL21A, METTL22, METTL23, METTL25, METTL25B, METTL26, METTL27, METTL2A, METTL2B, METTL3, METTL4, METTL5,
METTL6, METTL8, METTL9, MEX3A, MEX3B, MEX3C, MEX3D, MFAP1, MFAP3, MFAP4, MFF, MFF-DT, MFGE8, MFHAS1, MFN1, MFN2, MFNG, MFSD1, MFSD11, MFSD12, MFSD2A, MFSD6, MFSD6L, MFSD8, MGA,
MGAT1, MGAT2, MGAT3, MGAT4A, MGAT4B, MGAT4EP, MGAT5, MGAT5B, MGC12916, MGC16275, MGLL, MGME1, MGMT, MGP, MGRN1, MGST3, MHENCR, MIA2, MIA2-AS1, MIA3, MIAT, MIATNB, MIB1, MIB2, MICA,
MICAL1, MICAL2, MICAL3, MICALL1, MICB, MICOS10, MICOS10-DT, MICOS13, MICU1, MICU2, MID1IP1, MID2, MIDEAS, MIDEAS-AS1, MIDN, MIEF1, MIEF2, MIEN1, MIER1, MIER2, MIER3, MIF, MIF4GD, MIF4GD-DT, MIGA1,
MIGA2, MIIP, MILIP, MILR1, MIMS1, MINCR, MINDY1, MINDY2, MINDY2-DT, MINK1, MINPP1, MIOS, MIP, MIPEP, MIPEPP3, MIR103A2, MIR1180, MIR1207, MIR1224, MIR1225, MIR1245B, MIR1253, MIR1258, MIR1260A, MIR1272,
MIR128-1, MIR1284, MIR1289-1, MIR1302-3, MIR1302-8, MIR130AHG, MIR132, MIR133B, MIR142HG, MIR1470, MIR148A, MIR148B, MIR150, MIR151B, MIR152, MIR153-1, MIR1538, MIR155HG, MIR17HG, MIR181A2HG, MIR185, MIR190A, MIR1915, MIR193B, MIR193BHG,
MIR194-2HG, MIR196A1, MIR210, MIR210HG, MIR2113HG, MIR2114, MIR212, MIR221, MIR223HG, MIR22HG, MIR23A, MIR27A, MIR298, MIR3121, MIR3124, MIR3134, MIR3137, MIR3138, MIR3142HG, MIR3143, MIR3150BHG, MIR3153, MIR3164, MIR3166, MIR3178,
MIR3180-4, MIR3180-5, MIR3181, MIR3186, MIR3187, MIR3188, MIR3189, MIR3190, MIR31HG, MIR3202-2, MIR320A, MIR339, MIR34AHG, MIR3613, MIR3621, MIR3651, MIR3659HG, MIR3662, MIR3663, MIR3665, MIR3667HG, MIR3678, MIR3680-1, MIR3680-2, MIR3681HG,
MIR378A, MIR378D2HG, MIR3912, MIR3913-1, MIR3914-1, MIR3928, MIR3934, MIR3936HG, MIR3945, MIR3945HG, MIR3977, MIR4265, MIR4276, MIR4277, MIR4287, MIR4292, MIR4293, MIR4322, MIR4418, MIR4421, MIR4425, MIR4432HG, MIR4434, MIR4435-1, MIR4435-2HG,
MIR4437, MIR4440, MIR4449, MIR4453HG, MIR4458HG, MIR4462, MIR4466, MIR4470, MIR4471, MIR4479, MIR4481, MIR4482, MIR4487, MIR4493, MIR449C, MIR4500HG, MIR4505, MIR450A1, MIR450A2, MIR450B, MIR4512, MIR4513, MIR4515, MIR4519, MIR4520-2,
MIR4521, MIR4522, MIR4525, MIR4526, MIR4530, MIR4531, MIR4540, MIR4638, MIR4645, MIR4655, MIR4659B, MIR4664, MIR4665, MIR4666B, MIR4672, MIR4674, MIR4690, MIR4695, MIR4710, MIR4716, MIR4727, MIR4733, MIR4734, MIR4736, MIR4754,
MIR4757, MIR4774, MIR4777, MIR4795, MIR4802, MIR4999, MIR5008, MIR5087, MIR5091, MIR5093, MIR5094, MIR5188, MIR5191, MIR5194, MIR5195, MIR548AH, MIR548AL, MIR548AV, MIR548AW, MIR548AY, MIR548C, MIR548K, MIR567, MIR5684, MIR5695,
MIR5696, MIR5700, MIR5708, MIR574, MIR5787, MIR595, MIR602, MIR6068, MIR6069, MIR6072, MIR6083, MIR6089, MIR6090, MIR6127, MIR634, MIR638, MIR645, MIR6500, MIR6509, MIR661, MIR6729, MIR6737, MIR6752, MIR6781, MIR6802,
MIR6813, MIR6815, MIR6819, MIR6821, MIR6853, MIR6871, MIR6888, MIR6895, MIR7-3, MIR7-3HG, MIR7155, MIR760, MIR762HG, MIR7845, MIR8064, MIR8089, MIR9-1, MIR9-1HG, MIR9-3HG, MIR933, MIR941-1, MIR941-2, MIR941-3, MIR941-4, MIR941-5,
MIR96, MIR99AHG, MIRLET7A1, MIRLET7A1HG, MIRLET7F1, MIRLET7I, MIS12, MIS18A, MIS18A-AS1, MIS18BP1, MISFA, MISO1, MISP3, MITD1, MITF, MIX23, MKI67, MKKS, MKLN1, MKLN1-AS, MKNK1, MKNK2, MKRN1, MKRN2, MKRN3,
MKRN4P, MKS1, MLEC, MLF1, MLF1-DT, MLF2, MLH1, MLH3, MLKL, MLLT1, MLLT10, MLLT3, MLLT6, MLST8, MLX, MLXIP, MLXIPL, MLYCD, MMAB, MMACHC, MMADHC, MMD, MME, MMEL1, MMGT1,
MMP11, MMP16, MMP17, MMP24OS, MMP3, MMP9, MMS19, MMS22L, MMUT, MNAT1, MND1, MNMIP1, MNS1, MNT, MNX1, MOAP1, MOB1A, MOB1B, MOB3A, MOB3B, MOB3C, MOB4, MOBP, MOCOS, MOCS2,
MOCS2-DT, MOGAT2, MOGS, MOK, MON1A, MON1B, MON2, MORC2, MORC2-AS1, MORC3, MORF4L1, MORF4L2, MORN1, MORN2, MORN3, MORN4, MORN5, MOSMO, MOSPD1, MOSPD2, MOSPD3, MOV10, MOV10L1, MOXD1, MPC1,
MPC2, MPDU1, MPDU1-AS1, MPEG1, MPG, MPHOSPH10, MPHOSPH6, MPHOSPH8, MPHOSPH9, MPI, MPIG6B, MPLKIP, MPND, MPO, MPP2, MPP3, MPP7, MPPE1, MPRIP, MPST, MPV17, MPV17L2, MPZL3, MRE11, MREG,
MRFAP1, MRFAP1L1, MRFAP1L2, MRGBP, MRGPRG-AS1, MRGPRX7P, MRI1, MRM1, MRM3, MRNIP, MRNIP-DT, MRO, MROH1, MROH3P, MROH6, MROH8, MRPL1, MRPL10, MRPL11, MRPL12, MRPL13, MRPL14, MRPL15, MRPL16, MRPL17,
MRPL18, MRPL19, MRPL2, MRPL20, MRPL20-AS1, MRPL21, MRPL22, MRPL24, MRPL27, MRPL28, MRPL2P1, MRPL3, MRPL30, MRPL32, MRPL33, MRPL34, MRPL35, MRPL36, MRPL37, MRPL38, MRPL39, MRPL4, MRPL40, MRPL41, MRPL42,
MRPL43, MRPL44, MRPL45, MRPL46, MRPL47, MRPL48, MRPL49, MRPL50, MRPL51, MRPL52, MRPL53, MRPL54, MRPL55, MRPL57, MRPL58, MRPL9, MRPS10, MRPS11, MRPS12, MRPS14, MRPS15, MRPS16, MRPS17, MRPS18A, MRPS18B,
MRPS18C, MRPS2, MRPS21, MRPS22, MRPS23, MRPS24, MRPS25, MRPS27, MRPS28, MRPS30, MRPS30-DT, MRPS31, MRPS31P5, MRPS33, MRPS34, MRPS35, MRPS5, MRPS6, MRPS7, MRPS9, MRRF, MRS2, MRTFA, MRTO4, MS4A1,
MS4A14, MS4A18, MS4A7, MSANTD1, MSANTD2, MSANTD2-AS1, MSANTD3, MSANTD4, MSC, MSC-AS1, MSH2, MSH3, MSH4, MSH5, MSH6, MSI1, MSI2, MSL1, MSL2, MSL3, MSMO1, MSMP, MSN, MSRB1, MSRB2,
MSRB3, MST1, MST1L, MST1R, MSTO1, MT-CO1, MT-ND1, MT-TL1, MT-TW, MT1E, MT1F, MT1G, MT1IP, MT1X, MT2A, MTA1, MTA1-DT, MTA2, MTA3, MTBP, MTCH1, MTCH2, MTCH2P2, MTCL1, MTCL2,
MTCO3P2, MTCO3P28, MTCO3P47, MTCP1, MTDH, MTERF1, MTERF2, MTERF4, MTF1, MTF2, MTFMT, MTFP1, MTFR1, MTFR1L, MTFR2, MTG1, MTG2, MTHFD1, MTHFD1L, MTHFD2, MTHFD2L, MTHFR, MTHFS, MTHFSD, MTIF2,
MTIF3, MTLN, MTM1, MTMR1, MTMR10, MTMR12, MTMR14, MTMR2, MTMR3, MTMR4, MTMR6, MTMR7, MTMR9, MTMR9LP, MTNAP1, MTND2P40, MTND3P24, MTND5P1, MTND5P2, MTND5P41, MTND6P3, MTO1, MTOR, MTPAP, MTPN,
MTR, MTRES1, MTREX, MTRF1, MTRF1L, MTRFR, MTRR, MTSS1, MTTP, MTUS1, MTUS1-DT, MTUS2, MTX1, MTX2, MTX3, MUC1, MUC12-AS1, MUC13, MUC19, MUCL1, MUL1, MUS81, MUTYH, MVB12A, MVB12B,
MVD, MVK, MVP, MX1, MX2, MXD1, MXD3, MXD4, MXI1, MXRA7, MXRA8, MYADM, MYBBP1A, MYBL1, MYBL2, MYBPC1, MYBPC2, MYBPH, MYBPHL, MYC, MYCBP, MYCBP2, MYCBP2-AS1, MYCBPAP, MYCL,
MYD88, MYDGF, MYEF2, MYEOV, MYG1, MYH9, MYH9-DT, MYL11, MYL12-AS1, MYL12A, MYL12B, MYL5, MYL6, MYL6B, MYL6B-AS1, MYLIP, MYLK, MYLK3, MYNN, MYO10, MYO15A, MYO15B, MYO16, MYO18A, MYO19,
MYO1B, MYO1C, MYO1D, MYO1E, MYO1F, MYO1G, MYO3B, MYO3B-AS1, MYO5A, MYO5B, MYO5C, MYO6, MYO7A, MYO7B, MYO9A, MYO9B, MYOCD, MYOF, MYOM1, MYOM2, MYOM3, MYORG, MYOZ3, MYPN, MYPOP,
MYRF, MYSM1, MZB1, MZF1, MZT1, MZT2A, MZT2B, N4BP2, N4BP2L1, N4BP2L2, N4BP3, NAA10, NAA15, NAA16, NAA20, NAA25, NAA30, NAA35, NAA38, NAA40, NAA50P2, NAA60, NAA80, NAAA, NAB1,
NAB2, NABP1, NABP2, NACA, NACAP5, NACC1, NADK, NADK2, NAE1, NAF1, NAGA, NAGK, NAGLU, NAGPA, NAGS, NAIF1, NALT1, NAMPT, NAMPT-AS1, NANOS1, NANOS3, NANP, NANS, NAP1L1, NAP1L4,
NAPA, NAPB, NAPEPLD, NAPG, NAPRT, NAPSA, NAPSB, NARF, NARF-AS2, NARS1, NARS2, NASP, NAT10, NAT14, NAT8, NAT9, NATD1, NAV2, NAXD, NAXD-AS1, NAXE, NBAS, NBEA, NBEAL1, NBEAL2,
NBN, NBPF11, NBPF12, NBPF14, NBPF19, NBPF25P, NBPF26, NBR1, NBR2, NCALD, NCAM1, NCAPD2, NCAPD3, NCAPG, NCAPG2, NCAPH, NCAPH2, NCBP1, NCBP2, NCBP2-AS1, NCBP2AS2, NCBP3, NCDN, NCEH1, NCF2,
NCF4, NCK1, NCK1-DT, NCK2, NCKAP1L, NCKAP5-AS2, NCKAP5L, NCKIPSD, NCLN, NCOA1, NCOA2, NCOA3, NCOA4, NCOA5, NCOA6, NCOA7, NCOR1, NCOR2, NCR1, NCR3LG1, NCSTN, NDC1, NDC80, NDE1, NDEL1,
NDFIP2, NDFIP2-AS1, NDOR1, NDRG1, NDRG2, NDRG3, NDRG4, NDST1, NDST2, NDUFA1, NDUFA10, NDUFA11, NDUFA12, NDUFA13, NDUFA2, NDUFA3, NDUFA5, NDUFA6, NDUFA6-DT, NDUFA7, NDUFA8, NDUFA9, NDUFAB1, NDUFAF1, NDUFAF2
